Organism: Homo sapiens
Source: Harmonizome dataset Reactome Pathways 2024
Set type: pathway
Association: protein-pathway associations from curated pathways
Measurement: association by literature curation

Genes (9):
CALM1, PPP3CB, NFATC1, FKBP1A, PPIA, NFATC2, NFATC3, PPP3R1, PPP3CA

Gene list: Calcineurin activates NFAT
Link: https://reactome.org/PathwayBrowser/#/R-HSA-2025928
